Organism: Rattus norvegicus
Source: Rat Genome Database disease ontology annotations
Evidence codes: IEP expression pattern; ISO sequence orthology

Genes annotated directly (56):
- Akr1c3 (aldo-keto reductase family 1, member C3): ISO PMID:16735089
- Ang (angiogenin): ISO PMID:15776477
- Anxa1 (annexin A1): ISO PMID:22323911
- Ar (androgen receptor): ISO PMID:17543076
- Areg (amphiregulin): ISO PMID:8543395
- Bcl2 (BCL2, apoptosis regulator): disease progression, ISO PMID:12628841
- Birc5 (baculoviral IAP repeat-containing 5): disease progression, ISO PMID:16421596
- Bnip3 (BCL2 interacting protein 3): ISO PMID:14648660
- Brca1 (BRCA1, DNA repair associated): treatment, IEP PMID:25861310
- Brca2 (BRCA2, DNA repair associated): onset, ISO PMID:16280055 | treatment, IEP PMID:25861310
- Ca9 (carbonic anhydrase 9): ISO from CTD PMID:20526721
- Casp6 (caspase 6): ISO PMID:10574243
- Ccnd1 (cyclin D1): ISO PMID:14612904
- Ccnd2 (cyclin D2): ISO PMID:14601057
- Cdkn1a (cyclin-dependent kinase inhibitor 1A): disease progression, ISO PMID:12628841
- Erbb2 (erb-b2 receptor tyrosine kinase 2): ISO PMID:17119686 | disease progression, ISO PMID:15788662
- Erbb3 (erb-b2 receptor tyrosine kinase 3): ISO PMID:9470844
- Erbb4 (erb-b2 receptor tyrosine kinase 4): disease progression, ISO PMID:15788662
- Flt1 (Fms related receptor tyrosine kinase 1): ISO PMID:15841074
- Fosl1 (FOS like 1, AP-1 transcription factor subunit): ISO PMID:17254320
- Gen1 (GEN1 structure-specific endonuclease): ISO from ClinVar PMID:26845104
- Hif1a (hypoxia inducible factor 1 subunit alpha): ISO PMID:16080559; ISO from CTD PMID:20526721
- Hoxb13 (homeo box B13): ISO PMID:19250546
- Klk10 (kallikrein related-peptidase 10): disease progression, ISO PMID:12788170
- Ldhb (lactate dehydrogenase B): ISO from CTD PMID:23437403
- Lztr1 (leucine zipper like post translational regulator 1): ISO from ClinVar PMID:25741868
- Mmp2 (matrix metallopeptidase 2): ISO PMID:17642161
- Mmp9 (matrix metallopeptidase 9): ISO PMID:14744773
- Msh2 (mutS homolog 2): ISO from ClinVar PMID:25741868
- Msh6 (mutS homolog 6): ISO from ClinVar PMID:25741868
- Nbn (nibrin): ISO from ClinVar PMID:25741868
- Notch4 (notch receptor 4): ISO PMID:17440163
- Pak2 (p21 (RAC1) activated kinase 2): ISO PMID:22886747
- Palb2 (partner and localizer of BRCA2): ISO from ClinVar PMID:25741868
- Pgr (progesterone receptor): disease progression, ISO PMID:12628841
- Prkca (protein kinase C, alpha): ISO PMID:15454252
- Ptges (prostaglandin E synthase): ISO PMID:16353170
- Ptgs2 (prostaglandin-endoperoxide synthase 2): ISO PMID:18199541 | disease progression, ISO PMID:18237383
- Ptk2 (protein tyrosine kinase 2): ISO PMID:15564794
- Rb1 (RB transcriptional corepressor 1): ISO PMID:15312366
- Rela (RELA proto-oncogene, NF-kB subunit): ISO PMID:17375183
- Slc2a1 (solute carrier family 2 member 1): ISO from CTD PMID:20526721
- Socs1 (suppressor of cytokine signaling 1): ISO PMID:12888825
- Socs2 (suppressor of cytokine signaling 2): ISO PMID:12888825
- Socs3 (suppressor of cytokine signaling 3): ISO PMID:12888825
- Src (SRC proto-oncogene, non-receptor tyrosine kinase): severity, ISO PMID:17060931
- St14 (ST14 transmembrane serine protease matriptase): ISO PMID:17163404
- Stat5a (signal transducer and activator of transcription 5A): ISO from CTD PMID:15609129; ISO PMID:15609129; ISO PMID:16133357
- Tert (telomerase reverse transcriptase): ISO PMID:15010825
- Tff1 (trefoil factor 1): ISO PMID:15375487
- Timp2 (TIMP metallopeptidase inhibitor 2): ISO PMID:14744773
- Timp4 (TIMP metallopeptidase inhibitor 4): ISO PMID:14744773
- Top2a (DNA topoisomerase II alpha): severity, ISO PMID:11070118
- Tp53 (tumor protein p53): ISO from ClinVar PMID:10411893; ISO PMID:17119686
- Tymp (thymidine phosphorylase): ISO PMID:9306962
- Vegfa (vascular endothelial growth factor A): ISO PMID:19623180

Disease: ductal carcinoma in situ
A breast carcinoma in situ that is characterized by being non-invasive, not having spread outside of the duct into the surrounding breast tissue, has material basis in abnormally proliferating cells, derives from epithelial cells.
Identifier: DOID:0060074
Synonyms: DCIS; ductal breast carcinoma in situ; Intraductal Carcinoma; intraductal carcinomas; noninfiltrating intraductal carcinoma; noninfiltrating intraductal carcinomas
Parent terms: is a breast carcinoma in situ; is a Ductal Carcinoma
Child terms with annotated genes: mammary Paget's disease (1)
